microRNA set: RP11-368P15.3
Species: Homo sapiens
Database: miEAA, NPInter mature

microRNAs (10):
hsa-miR-4676-3p, hsa-miR-363-5p, hsa-miR-362-5p, hsa-miR-367-3p, hsa-miR-130a-3p, hsa-miR-495-3p, hsa-miR-452-3p, hsa-miR-5688, hsa-miR-377-3p, hsa-miR-892c-3p
